# Breast Cancer

Organism: Homo sapiens
Source: Harmonizome dataset DisGeNET Gene-Phenotype Associations
Set type: phenotype
Association: gene-phenotype associations curated from genetic association studies
Measurement: genetic association by data aggregation from genome-wide association and other genetic association studies

A thoracic cancer that originates in the mammary gland. (Human Disease Ontology, DOID_1612)

Genes (12):
APC ATM BARD1 BRCA1 BRCA2 C11orf65 CHEK2 CYP17A1 PALB2 PHB1 RAD51 WBP1L

Link: https://www.disgenet.org/browser/0/1/0/C1854365
